Gene list: male tail development variant WBPhenotype:0001297
Species: Caenorhabditis elegans
Database: WormEnrichr library RNAi Phenotypes WormBase 2018
Set type: genes associated with a phenotype

Genes (18):
grd-2 qua-1 pop-1 Y49E10.4 wrt-4 ptr-1 ptr-23 grd-8 Y48G8AL.15 ptr-4 ptr-20 wrt-1 grd-9 Y65B4BL.6 ptr-2 ptr-18 srd-16 grd-1
